# Abnormal Female Reproductive System Physiology MP:0003699

Organism: Mus musculus
Source: Enrichr library MGI Mammalian Phenotype Level 4 2024
Set type: genes associated with a phenotype
Resource: http://www.informatics.jax.org/

Genes (22):
Adgrd1, Agr2, C3, Cdk4, Cenpb, Chaserr, Eef2k, Esr1, Fut2, Gnrh1, Gnrhr, Gpr3, Ido1, Ifng, Kdm3b, Ncoa3, Pcsk6, Postn, Prf1, Ranbp9, Rora, Tnf
